Lung Diseases, Obstructive
Homo sapiens, Comparative Toxicogenomics Database

Identifier: MESH:D008173

Marker or mechanism genes (4):
- CCNO (cyclin O): PMID 24747639
- FOXF1 (forkhead box F1): PMID 18421012
- NR3C1 (nuclear receptor subfamily 3 group C member 1): PMID 9926163
- SCNN1B (sodium channel epithelial 1 subunit beta): PMID 27982104
